autosomal dominant nocturnal frontal lobe epilepsy
Homo sapiens, Alliance of Genome Resources disease annotations

A frontal lobe epilepsy that is characterized by autosomal dominant inheritance with childhood onset of clusters of brief nocturnal motor seizures with hyperkinetic or tonic manifestations.

Identifier: DOID:0060681
Synonyms: ADNFLE; autosomal dominant epilepsy; ENFL; FAMILIAL SLEEP-RELATED HYPERMOTOR EPILEPSY; nocturnal epilepsy, frontal lobe type; nocturnal frontal lobe epilepsy
Parent terms: is a autosomal dominant disease; is a frontal lobe epilepsy
Child terms with annotated genes: autosomal dominant nocturnal frontal lobe epilepsy 1 (1); autosomal dominant nocturnal frontal lobe epilepsy 3 (1); autosomal dominant nocturnal frontal lobe epilepsy 4 (1); autosomal dominant nocturnal frontal lobe epilepsy 5 (1)
Evidence codes: IAGP association of genotype and phenotype

Associated genes (1):
- CHRNB2 (cholinergic receptor nicotinic beta 2 subunit): implicated, IAGP PMID:11104662

Further genes annotated to more specific terms (3):
CHRNA4, CHRNA2, KCNT1
